PCP/CE pathway
Homo sapiens, miEAA, miRPathDB Reactome mature

microRNAs (8):
- hsa-miR-324-5p
- hsa-miR-574-3p
- hsa-miR-331-3p
- hsa-miR-1276
- hsa-miR-653-5p
- hsa-miR-615-3p
- hsa-miR-92a-3p
- hsa-miR-651-3p
